pulmonary alveolar proteinosis
Homo sapiens, Rat Genome Database disease ontology annotations

A lung disease that is characterized by abnormal accumulation of surfactant occurs within the alveoli, interfering with gas exchange.

Identifier: DOID:12120
Synonyms: Pulmonary Alveolar Proteinoses
Parent terms: is a lung disease
Child terms with annotated genes: Congenital Deficiency of Pulmonary Surfactant Protein B (1); Congenital Pulmonary Alveolar Proteinosis (8)
Evidence codes: EXP inferred from experiment; IAGP association of genotype and phenotype; IDA direct assay; IEP expression pattern; ISO sequence orthology; ISS sequence or structural similarity

Genes annotated directly (11):
- DEFB4A (defensin beta 4A): IEP PMID:17000097
- SFTPB (surfactant protein B): IEP PMID:12612307; IEP PMID:16042774; ISO PMID:7654386
- CSF2RA (colony stimulating factor 2 receptor subunit alpha): EXP from CTD PMID:29484482; ISS from MouseDO
- MARS1 (methionyl-tRNA synthetase 1): IAGP from ClinVar
- CSF2 (colony stimulating factor 2): IDA PMID:11179134; IDA PMID:21478218; IDA PMID:9763547; 1 more
- DEFB1 (defensin beta 1): IEP PMID:17000097
- SFTPA1 (surfactant protein A1): IEP PMID:8652189; ISO PMID:7654386 | severity, IEP PMID:12612307
- SFTPC (surfactant protein C): IAGP from ClinVar PMID:25741868
- SFTPD (surfactant protein D): IEP PMID:16849999; IEP PMID:19046553
- CCL4 (C-C motif chemokine ligand 4): IEP PMID:19046553
- ABCA3 (ATP binding cassette subfamily A member 3): ISS from MouseDO

Further genes annotated to more specific terms (4):
- CSF2RB (colony stimulating factor 2 receptor subunit beta)
- F8 (coagulation factor VIII)
- RAB5B (RAB5B, member RAS oncogene family)
- USH2A (usherin)
